Sickle Cell Disease
Homo sapiens, miEAA, HMDD precursor

microRNAs (5):
- hsa-mir-326
- hsa-mir-301a
- hsa-mir-454
- hsa-mir-214
- hsa-mir-199a-2
